Set: Hemimegalencephaly ORPHA:99802
Species: Homo sapiens
Database: Enrichr library Orphanet Augmented 2021
Set type: genes associated with a disease
Resource: http://www.orphadata.org/

Genes (102):
- AKAP11 (A-kinase anchoring protein 11)
- AKT3 (AKT serine/threonine kinase 3)
- APC (APC regulator of Wnt signaling pathway)
- ATF2 (activating transcription factor 2)
- ATM (ATM serine/threonine kinase)
- ATRX (ATRX chromatin remodeler)
- B3GALT2 (beta-1,3-galactosyltransferase 2)
- BLTP1 (bridge-like lipid transfer protein family member 1)
- BRAF (B-Raf proto-oncogene, serine/threonine kinase)
- BRD10 (bromodomain containing 10)
- CCDC82 (coiled-coil domain containing 82)
- CCSER2 (coiled-coil serine rich protein 2)
- CDK17 (cyclin dependent kinase 17)
- CEP170 (centrosomal protein 170)
- CEP85L (centrosomal protein 85L)
- CHD9 (chromodomain helicase DNA binding protein 9)
- CREB1 (cAMP responsive element binding protein 1)
- CREBRF (CREB3 regulatory factor)
- CSGALNACT2 (chondroitin sulfate N-acetylgalactosaminyltransferase 2)
- CYLD (CYLD lysine 63 deubiquitinase)
- DENND4A (DENN domain containing 4A)
- DNAJB14 (DnaJ heat shock protein family (Hsp40) member B14)
- EPC2 (enhancer of polycomb 2)
- EPS15 (epidermal growth factor receptor pathway substrate 15)
- ERBIN (erbb2 interacting protein)
- FAM13B (family with sequence similarity 13 member B)
- FBXL3 (F-box and leucine rich repeat protein 3)
- FBXO11 (F-box protein 11)
- FBXW7 (F-box and WD repeat domain containing 7)
- FRYL (FRY like transcription coactivator)
- HCFC2 (host cell factor C2)
- HDAC9 (histone deacetylase 9)
- HERC1 (HECT and RLD domain containing E3 ubiquitin protein ligase family member 1)
- HIVEP2 (HIVEP zinc finger 2)
- HOOK3 (hook microtubule tethering protein 3)
- IL6ST (interleukin 6 cytokine family signal transducer)
- JMJD1C (jumonji domain containing 1C)
- KATNAL1 (katanin catalytic subunit A1 like 1)
- KIDINS220 (kinase D interacting substrate 220)
- KLF12 (KLF transcription factor 12)
- KLHDC1 (kelch domain containing 1)
- KLHL24 (kelch like family member 24)
- LTN1 (listerin E3 ubiquitin protein ligase 1)
- MACF1 (microtubule actin crosslinking factor 1)
- MAML2 (mastermind like transcriptional coactivator 2)
- MAP3K2 (mitogen-activated protein kinase kinase kinase 2)
- MICU3 (mitochondrial calcium uptake 3)
- MORC3 (MORC family CW-type zinc finger 3)
- MYCBP2 (MYC binding protein 2)
- MYO5A (myosin VA)
- MYO9A (myosin IXA)
- NIN (ninein)
- NSD3 (nuclear receptor binding SET domain protein 3)
- OSBPL8 (oxysterol binding protein like 8)
- PCNX1 (pecanex 1)
- PIK3C3 (phosphatidylinositol 3-kinase catalytic subunit type 3)
- PIK3CA (phosphatidylinositol-4,5-bisphosphate 3-kinase catalytic subunit alpha)
- PIKFYVE (phosphoinositide kinase, FYVE-type zinc finger containing)
- PJA2 (praja ring finger ubiquitin ligase 2)
- PLCL1 (phospholipase C like 1 (inactive))
- PLEKHM3 (pleckstrin homology domain containing M3)
- POLK (DNA polymerase kappa)
- PTAR1 (protein prenyltransferase alpha subunit repeat containing 1)
- QKI (QKI, KH domain containing RNA binding)
- RAB11FIP2 (RAB11 family interacting protein 2)
- RASA1 (RAS p21 protein activator 1)
- RASA2 (RAS p21 protein activator 2)
- RB1CC1 (RB1 inducible coiled-coil 1)
- RICTOR (RPTOR independent companion of MTOR complex 2)
- SACS (sacsin molecular chaperone)
- SAMD8 (sterile alpha motif domain containing 8)
- SECISBP2L (SECIS binding protein 2 like)
- SENP7 (SUMO specific peptidase 7)
- SERINC1 (serine incorporator 1)
- SGTB (small glutamine rich tetratricopeptide repeat co-chaperone beta)
- SLC8A1 (solute carrier family 8 member A1)
- SOS1 (SOS Ras/Rac guanine nucleotide exchange factor 1)
- SOS2 (SOS Ras/Rho guanine nucleotide exchange factor 2)
- SYNE1 (spectrin repeat containing nuclear envelope protein 1)
- SYT11 (synaptotagmin 11)
- TAOK1 (TAO kinase 1)
- TASOR (transcription activation suppressor)
- TCF4 (transcription factor 4)
- TMOD2 (tropomodulin 2)
- TRIM23 (tripartite motif containing 23)
- TTBK2 (tau tubulin kinase 2)
- UBR1 (ubiquitin protein ligase E3 component n-recognin 1)
- USP34 (ubiquitin specific peptidase 34)
- USP47 (ubiquitin specific peptidase 47)
- VPS13C (vacuolar protein sorting 13 homolog C)
- WDR7 (WD repeat domain 7)
- XRN1 (5'-3' exoribonuclease 1)
- ZBTB18 (zinc finger and BTB domain containing 18)
- ZDHHC17 (zDHHC palmitoyltransferase 17)
- ZEB1 (zinc finger E-box binding homeobox 1)
- ZEB2 (zinc finger E-box binding homeobox 2)
- ZFP28 (ZFP28 zinc finger protein)
- ZNF148 (zinc finger protein 148)
- ZNF25 (zinc finger protein 25)
- ZNF292 (zinc finger protein 292)
- ZNF654 (zinc finger protein 654)
- ZRANB1 (zinc finger RANBP2-type containing 1)
